# GO0051347 positive regulation of transferase activity

Organism: Homo sapiens
Source: miEAA, miRWalk GO mature

microRNAs (15):
hsa-miR-100-5p, hsa-miR-124-3p, hsa-miR-1270, hsa-miR-145-5p, hsa-miR-149-5p, hsa-miR-16-5p, hsa-miR-299-3p, hsa-miR-506-3p, hsa-miR-522-3p, hsa-miR-559, hsa-miR-589-5p, hsa-miR-620, hsa-miR-624-3p, hsa-miR-92a-3p, hsa-miR-935
